malonyl-CoA decarboxylase activity (GO:0050080)
Homo sapiens, miEAA, GO Annotations indirect mature

microRNAs (1):
hsa-miR-335-5p
